Gene set: enamel mineralization
Species: Homo sapiens
Database: Harmonizome dataset GO Biological Process Annotations 2015
Description: The process in which calcium salts, mainly carbonated hydroxyapatite, are deposited in tooth enamel. (Gene Ontology, GO_0070166)
Link: http://amigo.geneontology.org/amigo/term/GO:0070166
Set type: biological process

Genes (7):
- FAM20A (FAM20A golgi associated secretory pathway pseudokinase)
- MSX2 (msh homeobox 2)
- PPARA (peroxisome proliferator activated receptor alpha)
- FAM20C (FAM20C golgi associated secretory pathway kinase)
- NECTIN1 (nectin cell adhesion molecule 1)
- TBX1 (T-box transcription factor 1)
- AMELX (amelogenin X-linked)
